Organism: Xenopus laevis
Source: Gene Ontology annotations
Aspect: biological process
Evidence codes: ISS sequence or structural similarity

Genes annotated directly (3):
- aida.L (axin interactor, dorsalization associated L homeolog): acts upstream of or within, ISS (has input UniProtKB:O35625)
- aida.S (axin interactor, dorsalization associated S homeolog): acts upstream of or within, ISS (has input UniProtKB:O35625)
- hspa5.L (heat shock protein family A (Hsp70) member 5 L homeolog): acts upstream of or within, ISS

Further genes annotated to more specific terms (46):
abhd8.L, capza1.L, capza2.L, capza2.S, capzb.L, capzb.S, cptp.L, csnk1a1.L, gsn.L, gsn.S, hip1.S, hip1r.L, hip1r.S, kank1.L, kank1.S, kank2.L, kank2.S, kank3.L, kank3.S, kank4.L, kank4.S, lmod1.S, lmod2.L, lmod2.S, lmod3.L,
lmod3.S, sptb.L, sptbn1.L, sptbn2.L, sptbn4.L, ssh1.L, ssh2.L, ssh3.L, stmn2.L, stmn2.S, tbcd.L, tmod1.L, tmod2.L, tmod3.L, tmod3.S, tmod4.L, tmod4.S, twf1.L, twf1.S, twf2.L, twf2.S

GO term: negative regulation of protein-containing complex assembly
Any process that stops, prevents, or reduces the frequency, rate or extent of protein complex assembly.
Identifier: GO:0031333
Synonyms: down regulation of protein complex assembly; down-regulation of protein complex assembly; downregulation of protein complex assembly
Parent terms: is a regulation of protein-containing complex assembly; is a negative regulation of cellular component organization
Regulates: negatively regulates protein-containing complex assembly
Child terms with annotated genes: negative regulation of protein polymerization (43); negative regulation of NLRP3 inflammasome complex assembly (3)
